# negative regulation of mitotic cell cycle DNA replication

Organism: Schizosaccharomyces pombe
Source: Gene Ontology annotations
Aspect: biological process
Evidence codes: IMP mutant phenotype

Any process that stops, prevents or reduces the frequency, rate or extent of mitotic cell cycle DNA replication.

Genes annotated directly (2):
- pof3 (F-box protein Pof3): involved in, IMP PMID:23349636
- rum1 (CDK inhibitor Rum1): involved in, IMP (happens during mitotic interphase) PMID:8521500

Further genes annotated to more specific terms (2):
cdc2, pop2

Identifier: GO:1903464
Synonyms: down regulation of DNA replication involved in S phase involved in mitotic cell cycle; down regulation of DNA replication involved in S-phase involved in mitotic cell cycle; down regulation of mitotic cell cycle DNA replication; down regulation of mitotic nuclear cell cycle DNA replication; down-regulation of DNA replication involved in S phase involved in mitotic cell cycle; down-regulation of DNA replication involved in S-phase involved in mitotic cell cycle
Parent terms: is a negative regulation of mitotic cell cycle; is a negative regulation of nuclear cell cycle DNA replication; is a regulation of mitotic cell cycle DNA replication
Regulates: negatively regulates mitotic DNA replication
Child terms with annotated genes: negative regulation of mitotic DNA replication initiation (3)
